microRNA set: phosphatidylethanolamine catabolic process (GO:0046338)
Species: Mus musculus
Database: miEAA, GO Annotations indirect mature

microRNAs (2):
mmu-miR-1192 mmu-miR-495-3p
